# GOMF_HEPARIN_BINDING

Organism: Mus musculus
Source: MSigDB 2026.2.Mm, GO molecular function

heparin binding

Members (145):
- Ptprc (protein tyrosine phosphatase receptor type C)
- Ltf (lactotransferrin)
- Smoc2 (SPARC related modular calcium binding 2)
- Ang5 (angiogenin, ribonuclease A family, member 5)
- Thbs3 (thrombospondin 3)
- Gpnmb (glycoprotein (transmembrane) nmb)
- Slit1 (slit guidance ligand 1)
- Aoc1l2 (amine oxidase copper containing 1-like 2)
- Serpinc1 (serine (or cysteine) peptidase inhibitor, clade C (antithrombin), member 1)
- Cfh (complement component factor h)
- Lpl (lipoprotein lipase)
- Slit2 (slit guidance ligand 2)
- Ang4 (angiogenin, ribonuclease A family, member 4)
- Cfhr4 (complement factor H-related 4)
- Ecm2 (extracellular matrix protein 2, female organ and adipocyte specific)
- Ccn6 (cellular communication network factor 6)
- Defb34 (defensin beta 34)
- Rtn4rl1 (reticulon 4 receptor-like 1)
- Eva1c (eva-1 homolog C)
- Col23a1 (collagen, type XXIII, alpha 1)
- Sfrp1 (secreted frizzled-related protein 1)
- Ang6 (angiogenin, ribonuclease A family, member 6)
- Grem2 (gremlin 2, DAN family BMP antagonist)
- Clec3b (C-type lectin domain family 3, member b)
- Mstn (myostatin)
- Crispld2 (cysteine-rich secretory protein LCCL domain containing 2)
- Vegfa (vascular endothelial growth factor A)
- Ccl5 (C-C motif chemokine ligand 5)
- Fgfr1 (fibroblast growth factor receptor 1)
- Mcpt9 (mast cell protease 9)
- Impg1 (interphotoreceptor matrix proteoglycan 1)
- Lrpap1 (low density lipoprotein receptor-related protein associated protein 1)
- Cxcl13 (C-X-C motif chemokine ligand 13)
- Pcsk6 (proprotein convertase subtilisin/kexin type 6)
- Hdgf (heparin binding growth factor)
- Fgfbp3 (fibroblast growth factor binding protein 3)
- Pdcd5 (programmed cell death 5)
- Pf4 (platelet factor 4)
- Adgrg1 (adhesion G protein-coupled receptor G1)
- Prelp (proline arginine-rich end leucine-rich repeat)
- Bmp4 (bone morphogenetic protein 4)
- Aoc1 (amine oxidase, copper-containing 1)
- Ptprs (protein tyrosine phosphatase receptor type S)
- Bmp7 (bone morphogenetic protein 7)
- Prss57 (serine protease 57)
- Pla2g2d (phospholipase A2, group IID)
- Aoc1l1 (amine oxidase copper containing 1-like 1)
- Aoc1l3 (amine oxidase copper containing 1-like 3)
- Igfals (insulin-like growth factor binding protein, acid labile subunit)
- Cxcl10 (C-X-C motif chemokine ligand 10)
- Mmp7 (matrix metallopeptidase 7)
- Tnxb (tenascin XB)
- Fbn1 (fibrillin 1)
- Ptn (pleiotrophin)
- Ndnf (neuron-derived neurotrophic factor)
- Cma2 (chymase 2, mast cell)
- Fgf1 (fibroblast growth factor 1)
- Adamts1 (ADAM metallopeptidase with thrombospondin type 1 motif 1)
- Pcolce (procollagen C-endopeptidase enhancer protein)
- Ccdc80 (coiled-coil domain containing 80)
- Ccl2 (C-C motif chemokine ligand 2)
- Rtn4r (reticulon 4 receptor)
- Hrg (histidine-rich glycoprotein)
- Hsd17b12 (hydroxysteroid (17-beta) dehydrogenase 12)
- App (amyloid beta precursor protein)
- Bsph1 (binder of sperm protein homolog 1)
- Aplp1 (amyloid beta precursor like protein 1)
- Adamtsl5 (ADAMTS-like 5)
- Cfhr2 (complement factor H-related 2)
- Thbs4 (thrombospondin 4)
- Furin (furin, paired basic amino acid cleaving enzyme)
- Elane (elastase, neutrophil expressed)
- Fgfr4 (fibroblast growth factor receptor 4)
- Rpl22 (ribosomal protein L22)
- Ccn3 (cellular communication network factor 3)
- Ccn4 (cellular communication network factor 4)
- Nell2 (NEL-like 2)
- Impg2 (interphotoreceptor matrix proteoglycan 2)
- Rspo1 (R-spondin 1)
- Fgfrl1 (fibroblast growth factor receptor-like 1)
- Defb15 (defensin beta 15)
- Pla2g5 (phospholipase A2, group V)
- F2 (coagulation factor II)
- Apoa5 (apolipoprotein A-V)
- Efemp2 (epidermal growth factor-containing fibulin-like extracellular matrix protein 2)
- Hbegf (heparin-binding EGF-like growth factor)
- Adamts15 (ADAM metallopeptidase with thrombospondin type 1 motif 15)
- Twsg1 (twisted gastrulation BMP signaling modulator 1)
- Fbln7 (fibulin 7)
- Itgam (integrin alpha M)
- Ang (angiogenin, ribonuclease, RNase A family, 5)
- Slit3 (slit guidance ligand 3)
- Rpl29 (ribosomal protein L29)
- Ccn2 (cellular communication network factor 2)
- Hmgb1 (high mobility group box 1)
- Lipc (lipase C, hepatic type)
- Nav2 (neuron navigator 2)
- Serpine2 (serine (or cysteine) peptidase inhibitor, clade E, member 2)
- Ang2 (angiogenin, ribonuclease A family, member 2)
- Col25a1 (collagen, type XXV, alpha 1)
- Lamc2 (laminin, gamma 2)
- Apob (apolipoprotein B)
- Liph (lipase H)
- 2300002M23Rik (RIKEN cDNA 2300002M23 gene)
- Adamts5 (ADAM metallopeptidase with thrombospondin type 1 motif 5)
- Nell1 (NEL-like 1)
- Pcolce2 (procollagen C-endopeptidase enhancer 2)
- Ctsg (cathepsin G)
- H1f1 (H1.1 linker histone, cluster member)
- Tgfbr3 (transforming growth factor, beta receptor III)
- Tpsb2 (tryptase beta 2)
- Fgf7 (fibroblast growth factor 7)
- Colq (collagen like tail subunit of asymmetric acetylcholinesterase)
- Aplp2 (amyloid beta precursor-like protein 2)
- Fgf12 (fibroblast growth factor 12)
- Reg4 (regenerating islet-derived family, member 4)
- Apoe (apolipoprotein E)
- Col5a3 (collagen, type V, alpha 3)
- Smoc1 (SPARC related modular calcium binding 1)
- Bsph2 (binder of sperm protein homolog 2)
- Vtn (vitronectin)
- Alk (anaplastic lymphoma kinase)
- Col5a1 (collagen, type V, alpha 1)
- Zfp207 (zinc finger protein 207)
- Col11a1 (collagen, type XI, alpha 1)
- Lgr4 (leucine-rich repeat-containing G protein-coupled receptor 4)
- Ptch1 (patched 1)
- Postn (periostin, osteoblast specific factor)
- Fgf10 (fibroblast growth factor 10)
- Chrd (chordin)
- Lipi (lipase I)
- Ccn5 (cellular communication network factor 5)
- Fgf14 (fibroblast growth factor 14)
- Rspo2 (R-spondin 2)
- Thbs1 (thrombospondin 1)
- Tmem184a (transmembrane protein 184a)
- Abi3bp (ABI family member 3 binding protein)
- Selp (selectin, platelet)
- Rspo3 (R-spondin 3)
- Mdk (midkine)
- Ccn1 (cellular communication network factor 1)
- Col13a1 (collagen, type XIII, alpha 1)
- Comp (cartilage oligomeric matrix protein)
- Prss34 (serine protease 34)
- Mpo (myeloperoxidase)

Exact source: GO:0008201
